Disease: Compton-North congenital myopathy
Species: Xenopus tropicalis
Database: Alliance of Genome Resources disease annotations
Description: A congenital myopathy that has material basis in homozygous mutation in the CNTN1 gene on chromosome 12q12 and that is characterized antenatally, by fetal akinesia, intrauterine growth restriction and polyhydramnios, and, following birth, by severe neonatal hypotonia, severe generalized skeletal, bulbar and respiratory muscle weakness, multiple flexion contractures, and normal creatine kinase serum levels.
Identifier: DOID:0080101
Synonyms: CMYO12; CMYP12; CNTN1-RELATED CONDITION; congenital myopathy 12; MYPCN
Parent terms: is a autosomal recessive disease; is a physical disorder; is a congenital myopathy; is a congenital myasthenic syndrome
Evidence codes: IEA electronic annotation

Associated genes (1):
- cntn1 (contactin 1): implicated via orthology, IEA based on CNTN1 (Hsa), Cntn1 (Mmu)
